Disease: Splenomegaly
Species: Homo sapiens
Database: DisGeNET, all sources
UMLS: C0038002
Class: Finding

Score 0.3 or more (22):
- XIAP (X-linked inhibitor of apoptosis)
- APOE (apolipoprotein E)
- FAS (Fas cell surface death receptor)
- HBB (hemoglobin subunit beta)
- KRAS (KRas proto-oncogene, GTPase)
- NRAS (NRAS proto-oncogene, GTPase)
- PEPD (peptidase D)
- OCLN (occludin)
- AHR (aryl hydrocarbon receptor)
- APC (APC regulator of Wnt signaling pathway)
- APP (amyloid beta precursor protein)
- BDKRB1 (bradykinin receptor B1)
- CYP1A2 (cytochrome P450 family 1 subfamily A member 2)
- MECOM (MDS1 and EVI1 complex locus)
- FLT3 (fms related receptor tyrosine kinase 3)
- KCNN3 (potassium calcium-activated channel subfamily N member 3)
- MAPT (microtubule associated protein tau)
- NFE2L2 (NFE2 like bZIP transcription factor 2)
- NOTCH1 (notch receptor 1)
- PSEN1 (presenilin 1)
- STAT5B (signal transducer and activator of transcription 5B)
- EIF2AK1 (eukaryotic translation initiation factor 2 alpha kinase 1)

Score 0.1 to 0.3 (320):
DNASE2, TYMS, ABCA1, ABL1, ADA, AGA, AKT1, ALAS2, ALDOA, ANK1, APOA1, APOC2, FASLG, ARSB, ARVCF, ASAH1, ATM, ATP6V1B2, ATP6AP1, ATP7B, ATRX, B2M, CCND1, BCL2, BCL6,
BCR, BMP2, BPGM, BRAF, BTD, C4A, CA2, CALR, CASP8, CASP10, CASR, CAV1, RUNX1, CD19, MS4A1, CD27, CD28, SCARB2, CD40LG, CD81, LYST, ERCC8, CLCN7, CCR1, COL2A1,
COMT, CPOX, CR2, CTLA4, CTNS, CTSK, CYBA, CYBB, DGUOK, DHCR24, DKC1, DNASE1L3, EPB41, EPB42, ERBB3, ERCC6, F5, FAH, GPC4, FGA, FMO3, FOS, FUCA1, G6PC1, GAA,
GALE, GATA1, GATA2, GBA1, GPC3, GLB1, GNS, GP1BA, GP1BB, GPC1, GPI, GPR35, GUSB, GYPC, HBA1, HBA2, HBG1, HBG2, HFE, HK1, HLA-B, HLA-DRB1, HPGD, IRF8, IDS,
IDUA, IFNGR1, IGH, IL1RN, IL2RA, IL2RB, IL2RG, IL6, IL7R, IL10, IL12A, INPPL1, ITK, JAK2, KCNH1, KCNN4, LBR, LCAT, LIG4, LIPA, LMNA, LPL, SH2D1A, LYZ, MAN2B1,
MCM4, MEFV, MIF, MPL, MST1, MMUT, MVK, MYD88, NAGLU, NCF2, NCF4, NEU1, NFKB1, NFKB2, NOTCH2, PNP, OTC, PARN, PDGFRA, PEX7, ATP8B1, ABCB4, PHKA2, PHKG2, PHYH,
PIK3C2A, PIK3CA, PIK3CD, PIK3R1, PKLR, PKHD1, PPARG, PRF1, PRKCD, PSAP, PSMB4, PSMB8, PSMB9, PTEN, PTPRC, ABCD3, PEX2, RAB27A, RAG1, RAG2, RHAG, RMRP, RREB1, ATXN2, SGSH,
SKIC2, SLC2A1, SLC4A1, SLCO2A1, SMPD1, SOX10, SPTA1, SPTB, AKR1D1, STAT4, NEK4, TALDO1, TBX1, TBXAS1, TCF4, TERC, TERT, TGFB1, THPO, TLR4, TNFRSF1A, TNFRSF1B, TP53, TPI1, TPP2,
HIRA, TNFRSF4, UFD1, UMPS, UROS, ZAP70, ALMS1, KLRC4, GFI1B, AP3B1, TNFSF11, ABCB11, STX11, TNFSF12, TNFRSF11A, DPM1, AP3D1, SLC7A7, CLDN1, CYP7B1, ADAMTS3, SEC24C, SKIC3, LPIN2, PIEZO1,
PLEKHM1, SH2B3, GNE, RASGRP1, TCIRG1, SEC23B, RNASEH2A, AGPAT2, NPC2, KLF1, VPS45, DOLK, NLRP1, NBEAL2, VPS13A, RPGRIP1L, SF3B1, TNFRSF13B, IFT172, TINF2, SLC17A5, BSCL2, LAT, OSTM1, ICOS,
SNX10, FOXP3, SBDS, GLRX5, DCDC2, DYNC2LI1, RTEL1, ERAP1, ADA2, TET2, MKS1, WRAP53, STEAP3, SLC29A3, NOP10, SLC30A10, SLC39A4, CHD7, NHP2, NGLY1, ALG1, BTNL2, INPP5E, SCYL1, COG6,
WDR35, CC2D2A, HAMP, NLRC4, BACH2, NOD2, ABCG5, ABCG8, DCLRE1C, VPS33A, DDRGK1, GNPTAB, CYBC1, FAT4, USB1, CTC1, ALPK1, HSD3B7, FERMT3, ITCH, VMA22, CARD11, CDIN1, COX4I2, TMEM67,
COG7, G6PC3, PIGM, NLRP3, TNFRSF13C, HGSNAT, LACC1, CDAN1, CCBE1, HJV, IL23R, SAMD9L, JMJD1C, CAVIN1, SUMF1, UBAC2, GPIHBP1, NCF1, RNU4ATAC, IL12A-AS1

Score below 0.1, mostly text-mined (3):
- TNFRSF8 (TNF receptor superfamily member 8)
- HLA-DQB1 (major histocompatibility complex, class II, DQ beta 1)
- VEGFA (vascular endothelial growth factor A)
